# holoprosencephaly 7

Organism: Homo sapiens
Source: Alliance of Genome Resources disease annotations
Evidence codes: IAGP association of genotype and phenotype

A holoprosencephaly that has material basis in heterozygous mutation in the PTCH1 gene on chromosome 9q22.

Associated genes (1):
- PTCH1 (patched 1): implicated, IAGP

Identifier: DOID:0110876
Synonyms: HPE7
Parent terms: is a autosomal dominant disease; is a holoprosencephaly
